UAP1 (Homo sapiens): relations recorded in curated interaction databases

UAP1 interacts with AGR2 (BioGRID) [PMID 30575818]; BAG6 (IntAct/BioGRID) [PMID 26496610]; BRD3 (BioGRID) [PMID 30554943]; CCNF (BioGRID) [PMID 36114006]; CDK16 (IntAct) [PMID 22184064]; ELAVL1 (BioGRID) [PMID 19322201]; FBXL17 (BioGRID) [PMID 31560077]; FBXO32 (BioGRID) [PMID 33462405]; FLNA (IntAct/BioGRID) [PMID 26496610]; FOXA1 (BioGRID) [PMID 30572598]; HNRNPD (IntAct/BioGRID) [PMID 26496610]; HSPA1A (BioGRID) [PMID 32687490]; HSPA1B (BioGRID) [PMID 32687490]; HSPA7 (BioGRID) [PMID 32687490]; HSPB1 (BioGRID) [PMID 26344197]; JMJD6 (IntAct/BioGRID) [PMID 28514442, 33961781]; KIF14 (BioGRID) [PMID 31586073]; LRRK2 (IntAct) [PMID 31046837]; NFYA (IntAct/BioGRID) [PMID 28514442, 33961781]; PABPC1 (BioGRID) [PMID 26344197]; PGM3 (BioGRID) [PMID 26344197]; PRKN (BioGRID) [PMID 35256949]; SCLY (BioGRID) [PMID 26344197]; SDHB (BioGRID) [PMID 26344197]; SFN (IntAct/BioGRID) [PMID 36931259].
UAP1 interacts with SGTB (IntAct/BioGRID) [PMID 26496610]; SORT1 (IntAct/BioGRID) [PMID 26496610]; THOP1 (BioGRID) [PMID 22939629]; TPT1 (BioGRID) [PMID 28846114]; TRIM25 (BioGRID) [PMID 22939629]; TRIM67 (BioGRID) [PMID 36215168]; VASP (BioGRID) [PMID 22939629]; VPS39 (BioGRID) [PMID 22939629]; WDR1 (BioGRID) [PMID 26344197]; YWHAB (IntAct/BioGRID) [PMID 36931259]; YWHAE (IntAct/BioGRID) [PMID 36931259]; YWHAG (IntAct/BioGRID) [PMID 36931259]; YWHAH (IntAct/BioGRID) [PMID 36931259]; YWHAQ (IntAct/BioGRID) [PMID 36931259]; YWHAZ (IntAct/BioGRID) [PMID 36931259]; ZRANB1 (BioGRID) [PMID 35944360].